# Immune Cell Lung Human

Organism: Homo sapiens
Source: Enrichr library CellMarker 2024
Set type: marker genes of a cell type
Resource: http://bio-bigdata.hrbmu.edu.cn/CellMarker/

Genes (23):
CPA3, PPARG, CD4, CD8A, MAPK14, MKI67, CD3E, PTPRC, CD68, JCHAIN, IRF8, PDCD1, CD74, NCAM1, MSR1, IL7R, VCAN, MS4A1, MZB1, CD247, S100A4, GNLY, KIT
